extracellular matrix assembly
Drosophila melanogaster, Gene Ontology annotations

The aggregation, arrangement and bonding together of the extracellular matrix.

Identifier: GO:0085029
Parent terms: is a cellular component assembly; is a extracellular matrix organization
Child terms with annotated genes: vitelline membrane formation (12); basement membrane assembly (7)
Aspect: biological process
Evidence codes: IBA biological aspect of ancestor; IMP mutant phenotype

Genes annotated directly (1):
- LanB2 (Laminin B2): involved in, IMP PMID:21387145

Genes annotated directly: involved in, IBA (4):
Qsox3, Qsox4, Qsox2, Qsox1

Further genes annotated to more specific terms (18):
- Cad99C (Cadherin 99C)
- clos (closca)
- Pxn (Peroxidasin)
- prc (pericardin)
- Vml (Vitelline membrane-like)
- Crag (Calmodulin-binding protein related to a Rab3 GDP/GTP exchange protein)
- psd (palisade)
- CG13998 (uncharacterized protein)
- Vm26Aa (Vitelline membrane 26Aa)
- Ndg (Nidogen)
- LanB1 (LanB1)
- SPARC (Secreted protein, acidic, cysteine-rich)
- Vm26Ab (Vitelline membrane 26Ab)
- fs(1)N (female sterile (1) Nasrat)
- polybromo (polybromo)
- Vm26Ac (Vitelline membrane 26Aac)
- fs(1)M3 (female sterile (1) M3)
- Vm32E (Vitelline membrane 32E)
